Disease: autosomal dominant nonsyndromic deafness 28
Species: Homo sapiens
Database: Rat Genome Database disease ontology annotations
Description: An autosomal dominant nonsyndromic deafness that is characterized by postlingual onset with flat or gently downsloping audioprofiles and has material basis in mutation in the GRHL2 gene on chromosome 8q22.
Identifier: DOID:0110557
Synonyms: autosomal dominant deafness 28; AUTOSOMAL DOMINANT NONSYNDROMIC HEARING LOSS 28; DFNA28
Parent terms: is a autosomal dominant nonsyndromic deafness
Evidence codes: EXP inferred from experiment; IAGP association of genotype and phenotype

Genes annotated directly (1):
- GRHL2 (grainyhead like transcription factor 2): EXP from CTD; IAGP from ClinVar; IAGP from OMIM; 5 more
